chemorepulsion of branchiomotor axon
Rattus norvegicus, Gene Ontology annotations

The process in which a branchiomotor neuron growth cone is directed to a specific target site in response to a repulsive chemical cue. Branchiomotor neurons are located in the hindbrain and innervate branchial arch-derived muscles that control jaw movements, facial expression, the larynx, and the pharynx.

Identifier: GO:0021793
Synonyms: negative chemotaxis of branchiomotor axon
Parent terms: is a chemorepulsion of axon; part of branchiomotor neuron axon guidance
Aspect: biological process
Evidence codes: ISO sequence orthology

Genes annotated directly (1):
- Plxna4 (plexin A4): acts upstream of or within, ISO
